Organism: Mus musculus
Source: singleCellBase
Tissue: Cochlea

Markers, PMID 32404924 (5):
Serpine2, Ppp1r2, Smagp, Shisal2b, A100b

Cell type: Opcs, Cochlea
Papers: Characterization of the development of the Mouse cochlear epithelium at the single cell level
